Disease: Prostatic Adenoma
Species: Homo sapiens
Database: DisGeNET, all sources
UMLS: C0520477
Class: Neoplastic Process

Score 0.3 or more (4):
KLK3, FGF7, PRL, SRD5A2

Score below 0.1, mostly text-mined (4):
TP53, VEGFA, GDF15, RMC1
